ubiquitin-dependent protein catabolic process via the N-end rule pathway
Mus musculus, Gene Ontology annotations

The chemical reactions and pathways resulting in the breakdown of a protein or peptide covalently tagged with ubiquitin, via the N-end rule pathway. In the N-end rule pathway, destabilizing N-terminal residues (N-degrons) in substrates are recognized by E3 ligases (N-recognins), whereupon the substrates are linked to ubiquitin and then delivered to the proteasome for degradation.

Identifier: GO:0071596
Synonyms: ubiquitin-dependent protein breakdown via the N-end rule pathway; ubiquitin-dependent protein catabolism via the N-end rule pathway; ubiquitin-dependent protein degradation via the N-end rule pathway
Parent terms: is a proteasome-mediated ubiquitin-dependent protein catabolic process
Aspect: biological process
Evidence codes: IBA biological aspect of ancestor; IDA direct assay; IEA electronic annotation; IMP mutant phenotype; ISO sequence orthology

Genes annotated directly (6):
- Ate1 (arginyltransferase 1): involved in, IDA PMID:34893540; IEA; ISO
- Ubr1 (ubiquitin protein ligase E3 component n-recognin 1): involved in, IDA PMID:19008229; IEA; IBA; ISO
- Ubr2 (ubiquitin protein ligase E3 component n-recognin 2): involved in, IDA PMID:19008229; IEA; IBA; ISO
- Ubr3 (ubiquitin protein ligase E3 component n-recognin 3): involved in, IEA; IBA
- Ubr4 (ubiquitin protein ligase E3 component n-recognin 4): involved in, IDA PMID:16055722; IDA PMID:19008229; IMP PMID:23431188; IBA; 2 more
- Ubr5 (ubiquitin protein ligase E3 component n-recognin 5): involved in, IDA PMID:16055722; IDA PMID:19008229
